CTD Gene-Chemical Interactions
Organism: Homo sapiens
Source: Harmonizome
Chemical-gene interactions curated from literature

2,3-bis(2-hydroxyethylsulfanyl)-(1,4)naphthoquinone: CASP3
(E)-4-(ethoxymethylene)-2-phenyloxazol-5(4H)-one: IL2
2-ethyl-5-carboxypentyl phthalate: CYP2C9
chlorpyrifos-methyl: ABCB1, AHR, AR, CNR1, H19, SLC22A6
  An organic thiophosphate that is O,O-dimethyl hydrogen phosphorothioate in which the hydrogen of the hydroxy group has been replaced by a 3,5,6-trichloropyridin-2-yl group. (Chemical Entities of Biological Interest Ontology, CHEBI_34632)
1-cyano-2-hydroxy-3-butene: ALB, GSTA3, GSTA5, NQO1
3,7-bis(2-hydroxyethyl)icaritin: PDE5A
Dmt-NMe-Ala-Aba-Gly-NH2: MAPK1, MAPK3, OPRD1, OPRM1
Y134 compound: ESR1, ESR2
3,4,4a,10b-tetrahydro-4-propyl-2H,5H-(1)benzopyrano(4,3-b)-1,4-oxazin-9-ol: DRD2, DRD3, MAPK1
20,21-epoxyresibufogenin-3-formate: IL6, IL6R
dichlorfop-methyl: CAT, PPARA
3-(4-benzoyl-1-methyl-1H-2-pyrrolyl)-N-hydroxy-2-propenamide: HDAC1
Antineoplastic Agents: MVP, NFE2L2, TP63
  A substance that inhibits or prevents the proliferation of neoplasms. (Chemical Entities of Biological Interest Ontology, CHEBI_35610)
2-bromo-12,13-dihydro-5-indolo(2,3-a)pyrrolo(3,4-c)carbazole-5,7(6H)-dione: RB1
BQ 22-708: REN
chromium oxide: CASP3
Anti-Inflammatory Agents: NOS2, PTGS2, SLC22A6, SLC22A8
  Any compound that has anti-inflammatory effects. (Chemical Entities of Biological Interest Ontology, CHEBI_67079)
RV09 compound: NFKBIA, TNF
2-hydroxymethyl-4,8-dihydrobenzo(1,2-b-5,4-b')dithiophene-48-dione: IL24
C60-bis(N,N-dimethylpyrrolidinium): CASP3, CASP9
LU 135252: EDNRA
BIRB 796: CXCL1, CXCL10, CXCL8, CXCR1, CXCR2, ICAM1
N-(6-methylamino-3-nitrophenyl)-3-(3-indolyl)acrylamide: CD4, IFNG, IL2
Mercury Compounds: CACNA1G, SLC14A1
N,N'-p-xylene-bis-((2,2'-hydroxyiminomethyl)pyridinium) dibromide: ACHE
1,2-diamino-4-nitrobenzene: ORM1
Reactive Nitrogen Species: NOS1, NOS2, POMC, SFTPA1, SNCA, TNFSF10
  A family of nitrogen molecular entities which are highly reactive and derived from nitric oxide (.NO) and superoxide (O2.(-)) produced via the enzymatic activity of inducible nitric oxide synthase 2 (NOS2) and NADPH oxidase respectively. (Chemical Entities of Biological Interest Ontology, CHEBI_62764)
technetium Tc 99m mebrofenin: IL6, TNF
Sodium Pertechnetate Tc 99m: SLC5A5
RD162 compound: AR
